mir708
Homo sapiens, Harmonizome dataset GeneRIF Biological Term Annotations

microRNA 708. microRNAs (miRNAs) are short (20-24 nt) non-coding RNAs that are involved in post-transcriptional regulation of gene expression in multicellular organisms by affecting both the stability and translation of mRNAs. miRNAs are transcribed by RNA polymerase II as part of capped and polyadenylated primary transcripts (pri-miRNAs) that can be either protein-coding or non-coding. The primary transcript is cleaved by the Drosha ribonuclease III enzyme to produce an approximately 70-nt stem-loop precursor miRNA (pre-miRNA), which is further cleaved by the cytoplasmic Dicer ribonuclease to generate the mature miRNA and antisense miRNA star (miRNA*) products. The mature miRNA is incorporated into a RNA-induced silencing complex (RISC), which recognizes target mRNAs through imperfect base pairing with the miRNA and most commonly results in translational inhibition or destabilization of the target mRNA. The RefSeq represents the predicted microRNA stem-loop. [provided by RefSeq, Sep 2009] (NCBI Entrez Gene Database, 100126333)

Set type: biological term
Association: gene-biological term associations from literature-supported statements describing functions of genes
Measurement: association by literature curation

Genes (4):
- CASP2 (caspase 2)
- DDIT3 (DNA damage inducible transcript 3)
- MIR708 (microRNA 708)
- RHO (rhodopsin)
